Organism: Homo sapiens
Source: Enrichr library Rummagene signatures
Set type: gene sets mined from supplementary tables of open-access papers
Resource: https://rummagene.com/

Labelled up (1947):
A1CF AACS AAMDC AASDH ABCB10 ABCC2 ABCD3 ABHD12 ABHD13 ABHD15 ABITRAM ACAA1 ACAA2 ACADL ACADM ACADS ACAP2 ACOT1 ACOT2 ACOT4 ACP1 ACSL3 ACTG1 ACTR10 ACVR1B
ACYP2 ADAM17 ADAMTS19 ADCK2 ADGRG1 ADGRV1 ADK ADNP ADO ADPRHL1 ADPRM ADRA1B AFAP1L1 AFF2 AFMID AFP AGPAT5 AGTRAP AHI1 AIG1 AK2 AK6 AKNA AKR1B10 AKR1B15
AKR1D1 AKR7A2 AKR7A3 AKR7L AKTIP ALDH1A1 ALDH1L1 ALDH3B2 ALDH4A1 ALDH5A1 ALDOA ALG10 ALG10B ALG13 ALG6 ALKBH1 ALKBH7 ALOX12B AMBN AMDHD1 AMER2 AMMECR1L AMOT ANAPC1 ANAPC13
ANGPTL4 ANKMY2 ANKRD37 ANKS1A ANXA2 ANXA2P2 ANXA3 ANXA4 ANXA9 AP3M1 AP3M2 AP3S1 APMAP APOA1 APOA2 APOB APOC3 APOM APPBP2 AQP11 AQP12A AQP12B ARF4 ARID1A ARL4A
ARL4C ARL5A ARL5B ARL6IP6 ARMC10 ARMC8 ARMCX1 ARMCX3 ARMCX5-GPRASP2 ARMCX6 ARRDC3 ARRDC4 ARSG ASAP1 ASAP2 ASB3 ASNS ASNSD1 ASS1 ATAD1 ATF5 ATG3 ATG7 ATOSA ATOX1
ATP10B ATP12A ATP2B1 ATP2C1 ATP2C2 ATP5F1C ATP5F1E ATP5F1EP2 ATP5MC2 ATP5MC3 ATP5ME ATP5PB ATP6V0A4 ATP6V0D1 ATP6V0E1 ATP6V0E2 ATP6V1B1 ATP6V1C2 ATP6V1H ATP7B ATPAF1 ATRAID ATRN AUH AVEN
AXIN2 B2M B3GNT2 B4GALT1 BANP BBOF1 BBS2 BBS7 BCAM BCAP29 BCAS2 BCDIN3D BCKDHB BCL6 BEND5 BEND6 BET1 BEX1 BEX2 BICC1 BICD1 BIN1 BLOC1S5 BMF BMP5
BMP6 BMP7 BNC2 BNIP3 BNIP3L BNIPL BORCS7 BPTF BRK1 BRMS1L BTBD1 BTBD3 BTF3 BTF3L4 BTG1 BTG2 BTN2A1 BTN2A2 BTN2A3P CA13 CA4 CALCA CALM1 CAMK2N1 CANT1
CASP6 CAT CBX1 CBX4 CCDC120 CCDC126 CCDC196 CCDC91 CCNB1IP1 CCNC CCNDBP1 CCNG2 CCT6B CCT7 CD163 CD164 CD24 CD2AP CD55 CD83 CD99 CDC26 CDC40 CDC42EP2 CDH1
CDH10 CDH6 CDK6 CDKN1C CDO1 CDV3 CDX2 CDYL CDYL2 CEBPA CEBPB CEBPD CEBPG CEMIP CEMIP2 CENPA CENPK CENPQ CEP41 CES3 CFAP300 CFAP68 CFB CFD CGN
CGRRF1 CHAC2 CHCHD3 CHCHD5 CHGB CHMP2B CHMP3 CHMP5 CHP1 CHPT1 CHST13 CHST15 CIAO1 CIBAR1 CILK1 CIPC CIRBP CISD1 CKAP2 CKB CKLF CKS1B CKS2 CLASP2 CLCN3
CLDN10 CLDN23 CLDN3 CLDN7 CLDN9 CLEC2D CLIC5 CLN5 CLNS1A CLTA CMTR2 CNBP CNIH1 CNNM4 CNOT7 CNOT9 CNPY2 CNTN1 COA4 COBL COL11A1 COL2A1 COL3A1 COL6A3 COMMD1
COMMD10 COMMD3 COMMD6 COMMD8 COPS4 COPS8 COX14 COX6A2 COX7A2 COX7A2P2 CPM CPN1 CPN2 CPQ CPS1 CPSF6 CPVL CPXM2 CR2 CRADD CRB3 CRBN CREB3L3 CREBBP CREG1
CRH CRIPT CRLS1 CRNKL1 CRPPA CRTAP CRY1 CRYBA1 CRYL1 CRYM CRYZL1 CS CSF2RA CSNK2A1 CSNK2A2 CSNK2A3 CSTF3 CTH CTHRC1 CTNNAL1 CTNNB1 CTSE CTSL CTSO CTSV
CTTNBP2NL CUL5 CXCL12 CYB5A CYB5D2 CYP2E1 CYP4X1 CYRIB CYSTM1 DAB2 DAD1 DAG1 DALRD3 DAPK1 DAZ1 DAZ2 DAZ3 DAZ4 DAZL DBI DCAF4 DCAF4L1 DCAF4L2 DCK DCN
DCPH1 DCTN3 DCTPP1 DCUN1D5 DCXR DDC DDIT3 DDIT4 DDIT4L DDX21 DDX47 DENND5B DEPP1 DEPTOR DERA DET1 DGAT1 DGCR6 DGCR6L DGLUCY DHRS2 DHRS3 DHRS4 DHRS4L1 DHRS4L2
DHX15 DHX40 DIO1 DIO2 DIRAS2 DKK3 DLAT DLD DLL1 DLX3 DLX5 DLX6 DMAC2L DNAAF5 DNAAF9 DNAH14 DNAJA1 DNAJB1 DNAJB4 DNAJB9 DNAJC19 DNAJC22 DNAJC25 DNAJC25-GNG10 DNPH1
DNTT DOCK7 DOP1B DPCD DPH3 DPH3P1 DPH5 DPH6 DPM1 DPP4 DPPA3 DPY19L4 DPY30 DPYS DSC2 DSP DSTN DTNBP1 DUSP1 DUSP11 DUSP12 DUSP22 DUSP28 DUSP9 DUT
DYM DYNC1I1 DYNC2LI1 DYNLL1 DYNLT2B DYRK4 E2F5 EAF1 EBPL ECE2 ECI1 ECI2 EDEM3 EDF1 EEF1A1 EEF1A1P5 EEF1B2 EEF1E1 EEF1G EEFSEC EFEMP1 EFHC1 EFHD1 EFNA1 EGFL6
EGFR EGLN1 EHHADH EIF1AX EIF1AY EIF1B EIF2AK3 EIF2S3 EIF2S3B EIF3F EIF3H EIF3K EIF3M EIF4EBP2 EIF5 ELF1 ELF3 ELF5 ELL2 ELMOD1 ELMOD2 ELOVL5 ELOVL6 EMC6 EMID1
EML1 EML5 ENDOV ENPEP ENPP2 ENPP4 ENPP5 EPAS1 EPDR1 EPHA10 EPHB1 EPHX2 EPN3 EPOP ERCC1 ERGIC3 ERICH4 ERMAP ERMP1 ERP27 ESAM ESD ESRRG ETF1 ETFA
ETFB EVA1A EXT2 F10 F11R F2 F7 FA2H FAF1 FAIM FAM107B FAM110A FAM133A FAM133B FAM13A FAM162A FAM170B FAM174A FAM199X FAM219B FAM3B FAM3C FAM47A FAM47B FAM47C
FAM47DP FAXDC2 FBRSL1 FBXL14 FBXL20 FBXL3 FBXO15 FBXO17 FBXO21 FBXO25 FBXO3 FBXO4 FBXO5 FBXO8 FBXW11 FCGR2A FCGR2B FCGR2C FERMT1 FEZ2 FGA FGB FGFBP1 FGFR3 FGG
FGGY FHIT FHL2 FIGNL2 FILIP1L FKBP1A FKBP1C FLRT3 FMO4 FNTA FOLR1 FOXP1 FRAS1 FRAT2 FREM2 FRMD6 FRZB FTCD FTL FUBP3 FUT4 FUT8 FXYD4 FXYD6 FXYD6P3
G3BP2 GABARAPL2 GABRP GALNT11 GALNT16 GALT GAMT GARIN5A GARIN5B GAS1 GATA2 GATA3 GATA5 GATD3 GATM GBE1 GCA GCGR GEMIN2 GET1 GGACT GGCT GGH GHITM GHR
GIMAP4 GIN1 GINS3 GJB1 GLB1 GLRB GLRX3 GMPR2 GNG10 GOLIM4 GOLT1A GOLT1B GON7 GOPC GPALPP1 GPAM GPBP1 GPC3 GPC5 GPHN GPI GPR137B GPR160 GPR20 GPR75-ASB3
GPRASP2 GPX5 GPX8 GRHL1 GRHL2 GRHL3 GSDMA GSDME GSKIP GSN GSTA1 GSTA2 GSTA3 GSTA5 GSTK1 GSTO1 GTF2B GTF2H3 GTF2H5 GTF2IRD2 GTF2IRD2B GTPBP8 GUCA1A GUCA1ANB-GUCA1A GUCY1A1
GUCY2D GUK1 GYG1 H1-3 H2AC18 H2AC19 H2AC4 H2AC8 H2BC13 H2BC5 H4C1 H4C11 H4C12 H4C13 H4C14 H4C15 H4C16 H4C2 H4C3 H4C4 H4C5 H4C6 H4C8 H4C9 HABP2
HAT1 HAUS4 HAX1 HCN4 HDAC4 HDHD3 HEBP1 HEPH HERC4 HEY1 HIBADH HIBCH HIC2 HID1 HIF1A HIGD1A HIKESHI HILPDA HINFP HINT1 HINT2 HINT3 HMGCS2 HMGN1 HMGN2
HNF1B HNMT HNRNPA0 HNRNPH1 HNRNPH3 HOGA1 HPF1 HPGD HPRT1 HRCT1 HS6ST2 HSD17B11 HSD17B2 HSD17B8 HSFY1 HSFY2 HSPA12A HSPA13 HSPA1A HSPA1B HSPA4 HSPA8 HTATIP2 IARS1 ICMT
ID1 ID2 ID4 IDNK IER5 IFI27 IFI27L1 IFI27L2 IFRD1 IFT20 IFT46 IFT52 IFTAP IGBP1 IGBP1C IGF1 IGF2BP3 IGFBP2 IGFBP3 IGFBP6 IGFBP7 IGSF1 IGSF11 IGSF3 IL17RD
ILDR1 IMMP2L IMPA2 IMPACT ING2 INHBE INSIG2 IPO5 IPO8 IQCF1 IRF2BP2 IRX2 ISCA1 ISCA2 ISCU ISL1 ITFG1 ITFG2 ITGA6 ITGAE ITGB1 ITPKA JADE3 JAM2 JKAMP
JPH3 KANK4 KANSL1L KAT2B KATNBL1 KBTBD11 KBTBD3 KCNG3 KCNJ13 KCNJ16 KCNJ2 KCNK13 KCTD12 KDELR2 KDM3A KGD4 KHDC1 KHDC1L KIF2A KLF10 KLF13 KLF2 KLF4 KLF9 KLHDC2
KLHDC9 KLHL20 KLHL42 KLHL5 KLHL9 KMT2C KRCC1 KRR1 KRT10 KRT19 KRT7 KRT80 KRTAP9-2 KRTAP9-3 KRTAP9-4 KRTAP9-6 KRTAP9-7 KRTAP9-8 KRTAP9-9 KYAT3 LAMA1 LAMA2 LAMB1 LAMC2 LAMP2
LAMP3 LAMTOR1 LANCL1 LANCL2 LAP3 LCLAT1 LCMT1 LCN15 LCP1 LDAF1 LDAH LDHA LEAP2 LETMD1 LFNG LGALS2 LGALS8 LGR4 LHPP LIAS LIFR LIN37 LIN7C LINGO1 LIPT1
LITAF LLPH LMAN2L LMBR1 LMBRD1 LMBRD2 LMO1 LNX2 LPAR5 LPIN2 LRCH2 LRP1 LRP2 LRR1 LRRC1 LRRC40 LRRC58 LRRC69 LRRC8D LRRN1 LSM3 LSM6 LSR LXN LY6E
LYPD6 LYPD6B LYPLAL1 LYRM7 LYSET LYSMD3 LZIC MAD2L1 MAD2L1BP MAF MAFB MAGED2 MAL2 MALSU1 MAN1A2 MAN1C1 MANBA MANSC1 MAP2 MAP2K5 MAP2K6 MAP3K7 MAP3K8 MAP4K3 MAPK1IP1L
MAPK9 MATCAP2 MAX MBD2 MBIP MBNL2 MBNL3 MBTPS2 MCFD2 MCTS1 MDK MED14 MED19 MED30 MED7 MED8 MEDAG MEIS1 MEIS2 MEP1A METRNL METTL1 METTL13 METTL15 METTL15P1
METTL23 METTL25 METTL6 MFAP1 MFAP3 MFF MIMS1 MINDY1 MKX MMADHC MMD MMGT1 MND1 MNS1 MOB1A MOB3B MOB4 MOCOS MOCS2 MORN3 MOXD1 MPC2 MROH9 MRPL1 MRPL11
MRPL13 MRPL20 MRPL21 MRPL30 MRPL33 MRPL36 MRPL39 MRPL40 MRPL42 MRPL45 MRPL46 MRPL48 MRPL9 MRPS11 MRPS18C MRPS33 MRPS35 MRS2 MRTFB MS4A7 MSANTD4 MSL2 MSMO1 MSRB2 MSX2
MT1X MT2A MTERF1 MTFP1 MTHFD2 MTHFS MTM1 MTMR12 MTMR6 MTMR7 MTSS2 MTTP MTUS1 MTUS2 MUC1 MUL1 MXD1 MXI1 MYADM MYCBP MYCN MYF6 MYL3 MYLIP MYO18B
MYO5B MYO9A MYOF MYRFL N4BP2L1 N4BP2L2 NAA50 NAALAD2 NABP1 NAP1L5 NAV2 NBN NCBP2 NCBP2L NCKAP1 NCOA7 NDFIP1 NDRG1 NDRG2 NDUFA10 NDUFA11 NDUFA12 NDUFA6 NDUFAF4 NDUFAF7
NDUFB11 NDUFB2 NDUFB3 NDUFB4 NDUFB5 NDUFV3 NEDD9 NEFH NEK1 NEK7 NENF NEURL2 NFE2L2 NFIL3 NFU1 NGDN NIFK NMD3 NME1-NME2 NME2 NME2P1 NME7 NMNAT2 NOAZFP NOP16
NOSTRIN NPHP1 NPNT NPTN NR2F2 NRBF2 NRIP1 NRXN3 NSF NT5C3A NTAQ1 NUDCD2 NUDT21 NUDT7 NUP133 NUP35 NUP62CL NYNRIN OAF OBI1 ODC1 OGG1 OIP5 OLFML3 OMA1
OPCML OPN3 OR6K3 ORAI1 ORC6 OSBPL9 OSTC OTUD6B OVOL2 OXR1 P2RY2 P4HA1 P4HA2 P4HTM PABIR1 PAIP2 PALS1 PANK1 PAQR3 PARL PARS2 PARVA PATE3 PBX1 PCBD1
PCDH11X PCDH11Y PCDH18 PCDH7 PCDHB13 PCDHB8 PCK2 PCMT1 PCMTD2 PDCD10 PDCD2 PDCD6 PDGFC PDGFRA PDGFRL PDK3 PDK4 PDPN PDRG1 PDSS2 PDZK1 PDZK1P1 PEG3 PEX13 PFKFB3
PFKFB4 PFN2 PGAM1 PGAM4 PGAP2 PGK1 PGLS PGM2 PHACTR1 PHC2 PHF11 PHF24 PHGDH PHOSPHO2 PHYH PI4K2B PIBF1 PIGA PIGF PIGH PIGK PIGP PIGY PIP4K2A PITX2
PIWIL4 PJA1 PKDCC PKIA PKIB PKP2 PLA2G12B PLA2G2A PLAAT1 PLAGL2 PLCG2 PLCL2 PLEC PLEKHA2 PLIN2 PLPBP PLPP3 PLPP6 PLS3 PM20D2 PMM1 PMPCB PNCK POLDIP3 POLE4
POLR1H POLR2A POLR2G POLR2J POLR2J2 POLR2J3 POLR3B POMC PON2 POSTN POT1 PP2D1 PPA1 PPA2 PPARG PPIC PPID PPIE PPM1D PPM1L PPP1R13B PPP1R1A PPP1R3C PPP1R8 PPP2R2A
PPP2R3C PRCD PRCP PRDX3 PRDX4 PREPL PRIM1 PRIM2 PRKAB1 PRKAB2 PRKAR1A PRKAR2A PRKCH PRKD1 PRKDC PRLR PRM2 PRMT6 PRNP PRODH2 PROM2 PROSER1 PRPF38A PRR15L PRR32
PRR5 PRRG1 PRRT3 PRSS1 PRSS16 PRSS2 PRSS3 PRSS3P2 PRSS8 PRXL2A PSAT1 PSEN1 PSMA1 PSMA5 PSMA6 PSMC4 PSMC6 PSMD10 PSMD7 PSMG1 PSMG2 PSPH PTCD2 PTGES3 PTGR1
PTGS2 PTK2B PTP4A1 PTPN13 PTPN2 PTPN3 PTPRF PTPRK PTS PURA PUS7L PWWP2B PXMP2 QDPR QTGAL RAB11FIP1 RAB11FIP2 RAB23 RAB25 RAB27B RAB28 RAB3C RAB4A RAB5IF RAB9A
RABGGTB RABL3 RAC1 RAD51AP1 RAD51C RADX RAE1 RALGAPA1 RALGPS1 RAP1GDS1 RAP2C RARB RARRES2 RASGRP1 RASSF7 RBBP7 RBBP8NL RBCK1 RBKS RBM4 RBM7 RBMS1 RBP4 RCE1 RCN2
RECK REEP1 REEP6 REG3G RELN REPS2 RETREG1 REV3L RFC2 RFC3 RFC4 RFX3 RFXAP RGS4 RHBDL3 RHOB RHOT1 RHOU RIDA RIMKLA RIN2 RIOK3 RLN1 RLN2 RMDN3
RNASET2 RNF103-CHMP3 RNF128 RNF145 RNF149 RNF150 RNF38 RNF4 RNF43 RNLS RNMT RPA1 RPA3 RPE RPEL1 RPL10A RPL12 RPL14 RPL15 RPL17 RPL21 RPL22 RPL26 RPL26L1 RPL30
RPL32 RPL34 RPL35A RPL39L RPL7 RPL9 RPLP0 RPLP0P6 RPP40 RPRD1B RPS13 RPS15A RPS17 RPS2 RPS26 RPS26P11 RPS27A RPS29 RPS4X RPS5 RPS6KA2 RPS6KA5 RPS7 RPS9 RRM2
RSPO3 RTL6 RTL9 RWDD3 S100A13 S100A14 S100A7 S100A7A S100A7P3 SAP30L SAR1B SCAPER SCCPDH SCG5 SCML2 SCO1 SCO2 SCOC SCRG1 SCUBE3 SDCBP SDCCAG8 SDF2 SDHAF1 SDHAF3
SDHD SDR39U1 SDSL SEC22C SEC23IP SEC24A SEC63 SELENOM SELENOP SEMA3D SEMA4G SENP2 SENP8 SERP1 SERP2 SERPINB9 SERPINC1 SERPINF1 SERPINF2 SERPINI1 SESN3 SF3B6 SFR1 SFRP5 SFXN4
SGCG SGK1 SGMS1 SGPL1 SGPP2 SH2D4A SH3BGRL SH3GL2 SH3GLB1 SH3KBP1 SH3YL1 SHANK2 SHB SHBG SHC2 SHD SHLD1 SIAH2 SIK1 SIVA1 SKAP2 SLAIN1 SLBP SLC12A2 SLC13A5
SLC16A14 SLC16A3 SLC16A6 SLC16A9 SLC1A4 SLC22A5 SLC22A7 SLC23A1 SLC24A1 SLC25A2 SLC25A26 SLC25A3 SLC25A31 SLC25A4 SLC25A40 SLC26A7 SLC27A2 SLC29A3 SLC2A1 SLC2A10 SLC2A14 SLC2A3 SLC2A5 SLC30A1 SLC30A2
SLC31A1 SLC33A1 SLC34A1 SLC35A1 SLC35B3 SLC35D1 SLC35D2 SLC35E1 SLC35G1 SLC36A1 SLC39A11 SLC39A14 SLC39A5 SLC3A2 SLC43A2 SLC44A1 SLC44A2 SLC44A3 SLC6A4 SLC6A9 SLC7A11 SLC7A2 SLC7A3 SLC7A9 SLC9D1
SLCO1A2 SLCO2B1 SLK SMAD4 SMAGP SMARCA2 SMG8 SMIM11 SMIM3 SMPDL3A SMTNL2 SMYD2 SNRNP27 SNTB1 SNU13 SNX15 SNX19 SNX24 SNX5 SNX7 SOAT2 SOCS2 SOCS5 SOCS6 SOST
SOSTDC1 SOWAHA SOX3 SOX9 SP4 SP6 SP8 SPACA9 SPAG16 SPAST SPATA17 SPATA7 SPC25 SPCS1 SPCS2 SPCS3 SPDYA SPDYE4 SPHK1 SPIN4 SPINK1 SPINK2 SPNS2 SPPL2A SPRYD7
SPTLC1 SPTLC3 SREK1 SREK1IP1 SRI SRP9 SRSF7 SRSF8 SSBP2 SSTR5 SSU72 SSX2IP ST13 ST13P4 ST13P5 ST3GAL1 ST6GALNAC3 STAG2 STAM2 STAMBP STAMBPL1 STAP2 STARD10 STARD3NL STC2
STEAP1 STEAP1B STIMATE STOM STOX1 STRA8 STX8 STYK1 SUB1 SUCLG1 SULT1A1 SULT1A2 SULT1A3 SULT1A4 SUMF1 SUMO2 SUPT3H SVOPL SWI5 SYBU SYN3 SYNDIG1 SYNJ2 SYNPR SYPL1
SYT13 SYT7 SZRD1 TAB1 TAC4 TACC1 TACSTD2 TAF1A TAF1B TAF2 TAF7 TAFA4 TAMM41 TANC2 TASP1 TBC1D1 TBC1D8B TBL2 TBX3 TCAIM TCEA2 TCEA3 TCEAL8 TCF21 TCF25
TCFL5 TCP1 TCTN3 TEAD3 TECRL TEFM TESK2 TFAM TFAP2A TFAP2C TFB2M TFCP2L1 TFDP1 TFDP3 TFF1 TFPI TGM1 THAP12 THBS1 THBS4 THEM6 THEMIS THNSL2 THOC3 THOC5
TIFAB TIGAR TIGD2 TIMM8A TIMM9 TIMP4 TINAGL1 TJP2 TLCD4 TLCD5 TLE1 TLR6 TM2D1 TM2D3 TMBIM4 TMC5 TMCC3 TMCO1 TMCO4 TMED10 TMED4 TMED7 TMED7-TICAM2 TMEM106B TMEM106C
TMEM114 TMEM116 TMEM126A TMEM127 TMEM128 TMEM141 TMEM144 TMEM14A TMEM14B TMEM14C TMEM14DP TMEM14EP TMEM154 TMEM164 TMEM167A TMEM167B TMEM170A TMEM170B TMEM18 TMEM184C TMEM191B TMEM191C TMEM205 TMEM237 TMEM243
TMEM245 TMEM254 TMEM33 TMEM37 TMEM38B TMEM39A TMEM45A TMEM54 TMEM64 TMEM69 TMEM79 TMEM8B TMPO TMPRSS2 TMPRSS3 TMPRSS6 TMX1 TNFRSF19 TNFSF13B TNFSF4 TNS3 TOGARAM1 TOMM20 TP53RK TPD52L1
TPI1 TPM1 TPRG1L TPRKB TPT1 TPT1P8 TPTE TPTE2 TRAF6 TRAPPC11 TRAPPC2 TRAPPC4 TRAPPC6A TRIB3 TRIM13 TRIM23 TRIM27 TRIM33 TRIM37 TRIM45 TRIM55 TRIM61 TRMT5 TRNP1 TRNT1
TRPM4 TRPV6 TSC2 TSC22D1 TSC22D3 TSEN15 TSGA10 TSHZ1 TSNAX TSPAN10 TSPAN3 TSPAN31 TSPAN33 TSPAN6 TSPYL1 TSPYL6 TSTD1 TTC19 TTLL7 TTPAL TTR TTYH1 TUBB4A TUBE1 TUFT1
TULP4 TUSC1 TUSC3 TXN TXNDC9 TXNIP TXNL1 TYMP U2AF1L4 UBA3 UBB UBE2D2 UBE2E3 UBE2G1 UBE2K UBE2L6 UBE2Z UBFD1 UBTD2 UBXN2B UCHL3 UFSP2 UGP2 UGT3A1 UGT3A2
ULK1 UMAD1 UNC119B UNC93A UPK2 UPK3B UPK3BL1 UQCC3 UQCR10 UQCRB UQCRC2 UQCRFS1 UQCRFS1P1 UQCRH UQCRHL UROS USP1 USP14 USP33 USP42 UTP14A UTP14C UXT VAMP4 VARS1
VAT1L VBP1 VCPKMT VDAC2 VEGFA VGLL1 VIPAS39 VKORC1 VMA22 VPS25 VPS26A VPS26C VPS29 VPS35 VPS41 VPS4B VRK3 VTCN1 VTN WAC WAPL WASHC3 WDHD1 WDR20 WDR26
WDR37 WDR41 WDR54 WDR86 WDR91 WEE1 WHR1 WIPI2 WLS WNT11 WNT6 WSCD1 WTAP WWC1 WWP1 XBP1 XK XKR6 XRN2 YAP1 YEATS4 YIPF1 YIPF2 YIPF4 YIPF5
YTHDF3 YY1 ZBTB16 ZBTB21 ZBTB34 ZC2HC1A ZC3H12C ZC3H14 ZC3H8 ZDHHC15 ZDHHC23 ZDHHC4 ZFAND1 ZFAND6 ZFP36L1 ZFP36L2 ZKSCAN8 ZMAT2 ZMAT5 ZMYM5 ZNF124 ZNF136 ZNF184 ZNF185 ZNF207
ZNF22 ZNF235 ZNF280D ZNF333 ZNF395 ZNF467 ZNF518A ZNF585A ZNF585B ZNF670 ZNF706 ZNF750 ZNG1A ZNG1B ZNG1C ZNG1E ZNG1F ZNHIT3 ZNRF2 ZSCAN20 ZXDA ZXDB

Gene list: PMC9461288-13287 2022 3160 MOESM1 ESM.xlsx-GSE66282-UP-GSE66282-UP Changed Genes List
Study: PMC9461288, GSE66282
